EVX1 (even-skipped homeobox 1)
Homo sapiens, ChEA3 tissue library, upper GI

Content: genes co-expressed with the factor in samples of this tissue

Co-expressed genes (300):
CTSZ, AC000095.9, MRPL45P1, MMP14, DUSP5P1, ABHD17AP4, BNIP3P11, ZNF280A, ISY1-RAB43, C1QL4, AC005102.1, RP11-100G15.7, ANKRD63, SLC9A3P2, RPL9P29, PRR25, KRT74, AC018641.7, NEK2P4, OR9K1P, RP11-5P18.10, NUTM2F, PDIA3, HOXD11, CTD-2060C23.1,
GAPDH, FAM201B, GEMIN8P4, RP11-216L13.21, RP13-395E19.2, RP4-738P11.4, MSN, RP4-738P11.3, TAS2R38, AP000349.1, AP000349.2, RP11-390G14.1, AC078899.1, HOXD12, HOXD13, VSX2, RP11-146E13.5, PAX7, INHA, LHX3, CRYBB2, CDC25B, EN1, RP5-961K14.1, RP11-493L12.6,
FOXM1, WNT8B, HOXC10, EGFR, MCM7, RP11-606P2.1, MAGEA2B, PSPHP1, PKM, VAX2, HMX1, RP11-415I12.2, PPIAP9, HSPE1P3, SCD, UCN, SLC25A5P5, SSTR5, ENO1, SLC25A6P5, MYBL2, HOXD9, AC024937.6, YWHAZP2, ST13P12,
VOPP1, CYP2F2P, HDGF, XRCC6, GJA3, G6PD, EMX1, POPDC3, AARS1, SLC3A2, ST13P3, KLK14, RPN2, HOXC9, POLD2P1, HCG4P3, CTC-308K20.3, GTF2IP5, MTX1LP, ALX4, RP11-564C24.1, SH2D2A, TFRC, TSSK6, NAP1L4P2,
RP11-262H14.5, RP11-216L13.17, PRNP, DUX4L27, OFD1P1Y, ASNSP1, CCT5, CXCL1, CTSB, MATN3, ALG1L6P, HNRNPA3P10, IRGC, RP11-458F8.1, GARS1, ACTG1P24, ARF3, CDH3, SH2B2, RP5-850E9.3, UCN2, SUMF2, RP11-573D15.1, AHCY, SSU72L5,
TEX19, EIF5A, NECAB2, IMPDH1P6, LMNB1, GOT2, RCC2, SRP9P1, NCAPD2, PSMD2, COL7A1, AC079325.6, RP11-540B6.2, AC090945.1, PPT1, VN1R20P, RANP1, ULBP3, TPX2, H2BW1, LDHA, RP11-500M8.7, RANP6, COL17A1, HNRNPA1P28,
CHCHD2, SHMT2, ALDOA, RP13-88F20.1, PFN1, TLX1, INHBC, SPANXA1, SPANXA2, RP11-565P22.6, OR7C2, MT-CO1, RP4-641G12.4, GOLGA8K, SAR1AP1, LCP1, KRT9, LAMP1, ANLN, ARTN, KCNJ5-AS1, GNAS, MMP9, LL0XNC01-116E7.4, RP11-137J7.3,
RP11-599J14.2, RP11-434D2.11, MMP12, PPIAL4C, KLK6, RP11-626A5.2, IQCJ-SCHIP1, AMTN, ESPNL, HSPA5, HSP90B1, SLC1A5, YWHAG, PSPH, SPANXD, TIGD3, RP13-254B10.1, SLC39A1, AL021546.6, IRX2-DT, SEPTIN7P3, AC011290.5, TPM3, POTEF, CHCHD2P8,
HOXC13, HMGA1P8, RP11-537H15.4, UGT1A6, ATP1B3P1, RP11-989E6.13, SSU72L2, GTF2IP14, DEFB126, RBMXP2, CSAG4, SSRP1, HTR6, SETP7, PLK1, AP2M1, PSAT1, LY6E, KRT18P28, KREMEN2, CTB-52I2.4, XRCC6P2, TRIB3, YBX1P2, TPD52L2,
RPL8, FSCN1, MCM2, PRAME, EIF4A1P7, ADORA2BP1, IGFL1P1, EIF4H, OXCT2, BIRC7, LAMB3, RP11-603B24.2, MCM4, ATXN2L, WNT3A, LAPTM4B, C20orf141, ST13P4, RPS4XP3, RP11-274B21.4, RP11-761N21.2, SPANXC, KCNH4, GANAB, RPN1,
USB1, TMED10P2, TMEFF1, NUP210, CATSPER1, BCAM, B4GALT5, FAM53A, RP1-15D7.1, RP3-323B6.1, DARS2, HOXD10, IL37, PADI3, RP11-550F7.1, RP11-746P2.3, EEF1A2, ST13P13, COL6A4P1, CH507-396I9.7, MAGEB6, SAPCD2, ADAR, RP5-882O7.4, USP17L1,
LPCAT1, PES1, FIBCD1, RANGAP1, APH1A, ANXA2P1, ABCA4, MARS1, OR2J3, PXN, NAMPT, MTSS2, WNT10A, UTP4, TMED10P1, TAGLN2, AC096582.9, HNRNPA1P8, VAV2, SETP14, ZNF572, GPC1, PCNA, MLNR, KPNA2
